Disease: heparin cofactor 2 deficiency
Species: Homo sapiens
Database: GenCC gene-disease validity submissions
Identifier: MONDO:0012876

Genes (1):
- SERPIND1 (serpin family D member 1): definitive (autosomal dominant, ClinGen) PMID:2647747 PMID:2863444; strong (autosomal dominant, Genomics England PanelApp); limited (unknown, Labcorp Genetics (formerly Invitae)) PMID:277130 PMID:2647747; strong (autosomal dominant, PanelApp Australia) PMID:2647747 PMID:2863444
